Organism: Homo sapiens
Source: miEAA, miRBase Seed family mature

microRNAs (1):
hsa-miR-212-5p

microRNA set: CCUUGGC
